GO term: growth cone membrane
Species: Drosophila melanogaster
Database: Gene Ontology annotations
Description: The portion of the plasma membrane surrounding a growth cone.
Identifier: GO:0032584
Parent terms: is a cellular anatomical structure; part of plasma membrane; part of growth cone
Aspect: cellular component
Evidence codes: IBA biological aspect of ancestor; IEA electronic annotation

Genes annotated directly (3):
- Lamp1 (Lamp1): located in, IEA
- InR (Insulin-like receptor): located in, IEA
- Sec8 (Secretory 8): is active in, IBA
